Organism: Xenopus laevis
Source: Gene Ontology annotations
Aspect: biological process
Evidence codes: ISS sequence or structural similarity

Genes annotated directly (1):
- olfm1.S (olfactomedin 1 S homeolog): acts upstream of or within, ISS

Further genes annotated to more specific terms (1):
- has2.S (hyaluronan synthase 2 S homeolog)

GO term: cardiac epithelial to mesenchymal transition
A transition where a cardiac epithelial cell loses apical/basolateral polarity, severs intercellular adhesive junctions, degrades basement membrane components and becomes a migratory mesenchymal cell.
Identifier: GO:0060317
Synonyms: heart epithelial to mesenchymal transition
Parent terms: is a epithelial to mesenchymal transition; part of heart morphogenesis
Child terms with annotated genes: endocardial cushion to mesenchymal transition (1)
